GO term: regulation of gene expression
Species: Homo sapiens
Database: Gene Ontology annotations
Description: Any process that modulates the frequency, rate or extent of gene expression. Gene expression is the process in which a gene's coding sequence is converted into a mature gene product (protein or RNA).
Identifier: GO:0010468
Parent terms: is a regulation of macromolecule biosynthetic process
Regulates: regulates gene expression
Child terms with annotated genes: regulation of cytokine production (864); pre-B cell allelic exclusion (4); regulation of production of molecular mediator of immune response (148); regulation of DNA-templated transcription (3215); post-transcriptional regulation of gene expression (1134); positive regulation of gene expression (1159); negative regulation of gene expression (1713); signal transduction involved in regulation of gene expression (8); regulation of heterochromatin formation (13); circadian regulation of gene expression (65); epigenetic regulation of gene expression (360); regulation of RNA splicing (193); regulation of post-transcriptional gene silencing (35); regulation of gene silencing by regulatory ncRNA (39); regulation of mRNA catabolic process (318); regulation of mitochondrial gene expression (30); regulation of oxytocin production (1); maternal-to-zygotic transition of gene expression (5); negative regulation of transcription initiation-coupled chromatin remodeling (3); regulation of protein maturation (55); regulation of rRNA processing (18); regulation of tRNA processing (2)
Aspect: biological process
Further genes annotated only to more specific terms: 5135
Evidence codes: EXP inferred from experiment; HDA high-throughput direct assay; IBA biological aspect of ancestor; IDA direct assay; IEA electronic annotation; IEP expression pattern; IGI genetic interaction; IMP mutant phenotype; ISS sequence or structural similarity; TAS traceable author statement

Genes annotated directly (62):
- ZC3H12A (zinc finger CCCH-type containing 12A): involved in, IDA PMID:24048733
- CDH1 (cadherin 1): involved in, IMP PMID:19403558
- TRIM44 (TRIM family member 44): involved in, IMP PMID:26394807; IBA
- POU5F1 (POU class 5 homeobox 1): involved in, IMP PMID:18388306
- STOX1 (storkhead box 1): involved in, IMP (occurs in mitochondrion; occurs in placenta) PMID:24738702
- HNRNPDL (heterogeneous nuclear ribonucleoprotein D like): involved in, IDA PMID:9538234; IBA
- DUX4L9 (double homeobox 4 like 9 (pseudogene)): involved in, IDA PMID:19829708
- TAPBP (TAP binding protein): involved in, IMP (has input TAP1; has input TAP2) PMID:18802093
- CIAO3 (cytosolic iron-sulfur assembly component 3): involved in, IDA PMID:16956324
- AIF1 (allograft inflammatory factor 1): involved in, HDA (occurs in peripheral blood mononuclear cell) PMID:24796669
- SLC8A2 (solute carrier family 8 member A2): acts upstream of or within, ISS (has input UniProtKB:E9QM38; occurs in CA1 field of hippocampus; has input UniProtKB:G5E829; occurs in CA1 field of hippocampus); ISS (occurs in CA1 field of hippocampus; has input UniProtKB:G3X8Q1; occurs in CA1 field of hippocampus; has input UniProtKB:Q9JKK0)
- SLC8A1 (solute carrier family 8 member A1): acts upstream of or within, ISS (has input UniProtKB:E9QM38; occurs in CA1 field of hippocampus; has input UniProtKB:G5E829; occurs in CA1 field of hippocampus)
- TP73 (tumor protein p73): acts upstream of or within, IMP PMID:18634800
- MARF1 (meiosis regulator and mRNA stability factor 1): involved in, IEA; ISS
- TCF19 (transcription factor 19): involved in, IEA; IBA
- ATRAID (all-trans retinoic acid induced differentiation factor): involved in, IDA PMID:21723284
- HIF1A (hypoxia inducible factor 1 subunit alpha): involved in, IDA PMID:18419598; IDA PMID:32697943
- HMHB1 (histocompatibility minor HB-1): involved in, IDA PMID:8992968
- FOXP1 (forkhead box P1): involved in, IMP PMID:28218735
- CEP128 (centrosomal protein 128): acts upstream of or within, IMP PMID:35296684
- TMPRSS4 (transmembrane serine protease 4): acts upstream of or within, IDA PMID:29529050
- EDN3 (endothelin 3): acts upstream of or within, IGI with GDNF PMID:22897442
- IL10 (interleukin 10): acts upstream of or within, IDA PMID:9184696
- IGF1 (insulin like growth factor 1): involved in, IMP (has input UniProtKB:P67939; occurs in blastocyst) PMID:21543511
- APLNR (apelin receptor): involved in, ISS (has input UniProtKB:Q60843; occurs in endocardium; occurs in endothelial cell; occurs in aorta; has input UniProtKB:Q60843); IEA
- HRG (histidine rich glycoprotein): involved in, IDA PMID:21215706; IEA
- CAVIN4 (caveolae associated protein 4): involved in, IMP PMID:21642240; IBA
- TREM2 (triggering receptor expressed on myeloid cells 2): involved in, ISS (occurs in microglial cell; has input IL6; occurs in microglial cell; has input CCL3; occurs in microglial cell) PMID:29518356
- PEG3 (paternally expressed 3): acts upstream of or within, ISS
- PTH (parathyroid hormone): acts upstream of or within, IDA PMID:90087
- BMI1 (BMI1 proto-oncogene, polycomb ring finger): involved in, IMP PMID:17420273
- EOLA1 (endothelium and lymphocyte associated ASCH domain 1): involved in, IDA PMID:24916366
- NANOG (Nanog homeobox): involved in, IMP PMID:18388306
- PTPRC (protein tyrosine phosphatase receptor type C): involved in, ISS (part of T cell receptor signaling pathway); IEA
- MYC (MYC proto-oncogene, bHLH transcription factor): acts upstream of or within, IDA PMID:21447833 | involved in, IEA
- ZFP36L1 (ZFP36 like 1 zinc finger CCCH-type): involved in, IDA PMID:20166898
- APP (amyloid beta precursor protein): acts upstream of or within, IMP (has input SLC8A2; occurs in CA1 field of hippocampus; has input SLC8A3; occurs in CA1 field of hippocampus) PMID:29274751 | involved in, IGI with PSEN1 (has input FZD5; regulates peptidyl-tyrosine phosphorylation; occurs in hippocampal formation; has input WNT5A; regulates peptidyl-tyrosine phosphorylation) PMID:21857966; IGI with PSEN1 (occurs in cerebral cortex; happens during neonate stage; has input ABCC1) PMID:26200696
- TSKU (tsukushi, small leucine rich proteoglycan): acts upstream of or within, ISS
- STX3 (syntaxin 3): involved in, IDA PMID:29475951
- AFF2 (ALF transcription elongation factor 2): acts upstream of or within, IMP PMID:23562910 | involved in, IEA
- AHR (aryl hydrocarbon receptor): involved in, IDA PMID:15681594
- RO60 (Ro60, Y RNA binding protein): involved in, IDA PMID:26382853
- PROX1 (prospero homeobox 1): involved in, IDA PMID:12198161; IEA
- STX1B (syntaxin 1B): involved in, ISS (has input UniProtKB:O08599; occurs in hippocampal neuron); IEA
- MEGF8 (multiple EGF like domains 8): involved in, ISS (has input BMP4; results in morphogenesis of ophthalmic nerve); IEA
- CRIP1 (cysteine rich protein 1): involved in, IEP PMID:7999070; IBA
- CDK6 (cyclin dependent kinase 6): involved in, IDA PMID:15254224; IMP PMID:17420273
- DAXX (death domain associated protein): involved in, IDA PMID:10698492
- VHL (von Hippel-Lindau tumor suppressor): involved in, EXP PMID:15824735; IEP PMID:15824735; IDA PMID:17973242; IEP PMID:17973242; 2 more
- ALPK2 (alpha kinase 2): acts upstream of or within, IMP PMID:22641666
- SIRPA (signal regulatory protein alpha): involved in, IMP (occurs in peripheral blood mononuclear cell; part of cellular response to interleukin-12; has input IL12RB1; occurs in peripheral blood mononuclear cell; part of cellular response to interleukin-12) PMID:11509594
- TXK (TXK tyrosine kinase): involved in, IDA PMID:11859127
- GDNF (glial cell derived neurotrophic factor): acts upstream of or within, IGI with EDN3 PMID:22897442
- NELL1 (neural EGFL like 1): involved in, IDA PMID:21723284
- SOX2 (SRY-box transcription factor 2): involved in, IMP PMID:18388306
- PSEN1 (presenilin 1): involved in, IGI with APP (occurs in cerebral cortex; happens during neonate stage; has input ABCC1) PMID:26200696
- SART3 (spliceosome associated factor 3, U4/U6 recycling protein): acts upstream of or within, IDA PMID:21447833
- PIN1 (peptidylprolyl cis/trans isomerase, NIMA-interacting 1): involved in, IDA (has input SMAD2) PMID:24964035
- ATXN7L3B (ataxin 7 like 3B): involved in, IEP PMID:27601583; IBA
- PTHLH (parathyroid hormone like hormone): acts upstream of or within, IDA PMID:90087
- CDK4 (cyclin dependent kinase 4): involved in, IMP PMID:17420273
- GNB3 (G protein subunit beta 3): involved in, IGI with UniProtKB:Q61011 (occurs in adipose tissue; regulates fat cell differentiation) PMID:29206867

Genes annotated directly: involved in, IEA (119):
SRPK2, SRI, PRMT5, ANKRD2, RBM39, DDX21, STK3, KMT2E, RBL2, NFKB1, LOC100506207, MDFIC2, ATM, KDM8, DNMT3B, RELB, SNIP1, TSHZ2, TENT2, UCA1-AS1, RORB, ROCK1, GLI3, KAT2A, ASH2L,
NUCLEOLIN, USP16, TET3, INSR, METTL23, GLI2, HULC, TFDP1, SAV1, JAG1, RBM23, PDGFB, PRMT6, CRKL, PCBP4, LOC105374910, LRPPRC, MC1R, GLI1, EIF1B, LBH, MET, UPF1, CD40LG, DNMT3A,
IL23A, SRCAP, PIAS4, INTS11, BEND6, HTT-AS, FAS-AS1, SLC35B3-AS1, MDFI, SMAD4, RIPK3, RORA, TFDP3, AFF3, PCGF5, SIX3-AS1, TRIM32, FGFR4, NFAT5, DOT1L, TNFRSF1A, ZNF239, TTC21B, MDFIC, TTC5,
TET2, MDM2, PDX1, EXOSC3, NIPBL, LINC01833, MCPH1, TET1, MEPCE, TSHZ1, TFDP2, LOC728743, IRAK1, HNRNPU, NPPA-AS1, RNASEL, JMJD4, RBL1, CUL3, PKD1, MYOD1, UCA1, ZNF512, WNT3A, CD40,
RORC, BAP1, DISC2, AFF1, KLF15, ZBTB16, PKP3, ZNF512B, ZNF335, LRRK2, ACVR1B, TSHZ3, EXOSC10, KAT2B, EIF1, PASD1, AFF4, POU4F2, NFKBIL1

Genes annotated directly: involved in, IBA (77):
TRIM43B NFKBIZ ADNP2 TRIM22 CGGBP1 MEFV TRIM4 CHD7 TRIM6 KDM4C TARDBP ZNF711 TRIM64C TRIM5 RFPL1 TRIM34 RFPL3 UTY TRIM49C TRIM64B RFPL4AL1 KDM4E RFPL2 FEZF2 RFPL4A
TRIM11 TOB1 TRIM21 KDM4D NKAPL PRDM9 KDM6B TRIM49 UNCX TRIM61 KDM4F DPPA5 ZNF833P HNRNPD PRDM12 TRIM39 TRIM43 TRIM60 TRIM48 TRIM68 IHH YBX3 TRIM77 YBX1 TRIM64
DHH TOB2 KDM4B HMG20B ZNF22 TRIM51 RFPL4B KDM4A TRIM58 YBX2 ST18 PRDM6 TRIM17 ANKRA2 TRIM75 TRIM51G C1D CHD6 PRDM13 TRIM49D1 JARID2 PRDM4 SHH KDM6A HMG20A
TRIM49B NFKBID

Genes annotated directly: involved in, IBA; IEA (4):
- ADNP (activity dependent neuroprotector homeobox)
- HNRNPAB (heterogeneous nuclear ribonucleoprotein A/B)
- SETD2 (SET domain containing 2, histone lysine methyltransferase)
- TRIM38 (tripartite motif containing 38)

Genes annotated directly: involved in, ISS; IEA (4):
ATP1B1 INSM1 PHOX2B ZNF683

Genes annotated directly: involved in, ISS (4):
- TGFBR1 (transforming growth factor beta receptor 1)
- LHX1 (LIM homeobox 1)
- UBAP2 (ubiquitin associated protein 2)
- ASCL1 (achaete-scute family bHLH transcription factor 1)

Shown not to apply (1):
FUBP1

Complexes and other annotated entities (66):
- non-protein coding lnc-TMEM126B-4:1: involved in, IEA
- sRNA (ENSG00000275693.1): involved in, IEA
- HSALNT0290294: involved in, IEA
- sRNA (ENSG00000274520.1): involved in, IEA
- HSALNT0030973: involved in, IEA
- HSALNT0396293: involved in, IEA
- HSALNT0030972: involved in, IEA
- HSALNT0302171: involved in, IEA
- sRNA (ENSG00000278852.1): involved in, IEA
- HSALNT0030978: involved in, IEA
- HTT antisense RNA (HTT-AS): involved in, IEA
- sRNA (ENSG00000276670.1): involved in, IEA
- HSALNT0068181: involved in, IEA
- urothelial cancer associated 1a non-coding RNA: involved in, IEA
- HTT antisense RNA: involved in, IEA
- HSALNT0302173: involved in, IEA
- HSALNT0101028: involved in, IEA
- sRNA (ENSG00000277311.1): involved in, IEA
- SIX3 antisense RNA 1 (SIX3-AS1): involved in, IEA
- sRNA (ENSG00000276229.1): involved in, IEA
- hepatocellular carcinoma up-regulated long non- coding RNA: involved in, IEA
- sRNA (ENSG00000276179.1): involved in, IEA
- HSALNT0396333: involved in, IEA
- HSALNT0030985: involved in, IEA
- sRNA (ENSG00000277809.1): involved in, IEA
- sRNA (ENSG00000273782.1): involved in, IEA
- sRNA (ENSG00000274547.1): involved in, IEA
- sRNA (ENSG00000276048.1): involved in, IEA
- long intergenic non-protein coding RNA 1833: involved in, IEA
- HSALNT0302172: involved in, IEA
- HSALNT0290297: involved in, IEA
- HSALNT0317867: involved in, IEA
- HSALNT0396316: involved in, IEA
- sRNA (ENSG00000276470.1): involved in, IEA
- HSALNT0396332: involved in, IEA
- HSALNT0396329: involved in, IEA
- HSALNT0290295: involved in, IEA
- sRNA (ENSG00000274121.1): involved in, IEA
- HSALNT0396327: involved in, IEA
- HSALNT0302170: involved in, IEA
- non-coding RNA: involved in, IEA
- HSALNT0396290: involved in, IEA
- HSALNT0299013: involved in, IEA
- sRNA (ENSG00000274693.1): involved in, IEA
- FAS antisense RNA 1 (FAS-AS1): involved in, IEA
- HSALNT0256351: involved in, IEA
- sRNA (ENSG00000274006.1): involved in, IEA
- ATOH7 (atonal bHLH transcription factor 7)
- sRNA (ENSG00000275915.1): involved in, IEA
- HSALNT0396335: involved in, IEA
- disrupted in schizophrenia 2 (DISC2): involved in, IEA
- urothelial cancer associated 1a: involved in, IEA
- HSALNT0290289: involved in, IEA
- FAS antisense RNA 1: involved in, IEA
- HSALNT0396309: involved in, IEA
- SIX3 antisense RNA 1: involved in, IEA
- urothelial cancer associated 1: involved in, IEA
- long intergenic non-protein coding RNA 1833 (LINC01833): involved in, IEA
- HSALNT0030975: involved in, IEA
- sRNA (ENSG00000276019.1): involved in, IEA
- HSALNT0396305: involved in, IEA
- long non-coding RNA NONHSAT180203.1: involved in, IEA
- long non-coding RNA NONHSAT010195.2: involved in, IEA
- sRNA (ENSG00000278778.1): involved in, IEA
- HSALNT0396326: involved in, IEA
- HSALNT0030979: involved in, IEA
